# DICYCLOHEXYLUREA

Organism: Homo sapiens
Source: Probes & Drugs

Targets (6):
- RORC (RAR related orphan receptor C): biochemical pActivity 6.2
- CYP3A4 (cytochrome P450 family 3 subfamily A member 4): biochemical pActivity 5.5
- KDM4E (lysine demethylase 4E): biochemical pActivity 4.45
- ALDH1A1 (aldehyde dehydrogenase 1 family member A1): biochemical pActivity 4.35
- EPHX2 (epoxide hydrolase 2): biochemical pActivity 7.44; cellular pActivity 7.6
- EPHX1 (epoxide hydrolase 1): biochemical pActivity 6.8
